Organism: Caenorhabditis elegans
Source: WormEnrichr library RNAi Phenotypes WormBase 2018
Set type: genes associated with a phenotype

Genes (16):
- atl-1 (Serine/threonine-protein kinase ATR;non-specific serine/threonine protein kinase)
- atm-1 (Serine/threonine-protein kinase ATM)
- C25A1.16 (uncharacterized protein)
- ccnk-1 (Cyclin-like domain-containing protein)
- chk-1 (Serine/threonine-protein kinase chk-1)
- eel-1 (HECT-type E3 ubiquitin transferase)
- exos-3 (Exosome complex component RRP40)
- fath-1 (Fatty acid 2-hydroxylase)
- hrg-13 (Heme Responsive Gene)
- ina-1 (Integrin alpha ina-1)
- nobh-1 (RNA-binding protein NOB1)
- nola-3 (Putative H/ACA ribonucleoprotein complex subunit 3)
- pcyt-1 (Putative choline-phosphate cytidylyltransferase;choline-phosphate cytidylyltransferase)
- sex-1 (Steroid hormone receptor family member cnr14)
- sup-37 (C2H2-type domain-containing protein)
- Y111B2A.12 (WD_REPEATS_REGION domain-containing protein)

Set: cell cycle progression variant WBPhenotype:0001995
